Organism: Danio rerio
Source: Alliance of Genome Resources disease annotations
Evidence codes: IEA electronic annotation

Associated genes (1):
- ap5z1 (adaptor related protein complex 5 subunit zeta 1): implicated via orthology, IEA based on AP5Z1 (Hsa), Ap5z1 (Mmu)

Disease: hereditary spastic paraplegia 48
A hereditary spastic paraplegia that has material basis in mutation in the AP5Z1 gene on chromosome 7p22.1.
Identifier: DOID:0110800
Synonyms: autosomal recessive spastic paraplegia 48; autosomal recessive spastic paraplegia type 48; spastic paraplegia 48; SPG48
Parent terms: is a autosomal recessive disease; is a hereditary spastic paraplegia
